# glycerophosphodiester phosphodiesterase activity

Organism: Bos taurus
Source: Gene Ontology annotations
Aspect: molecular function
Evidence codes: IBA biological aspect of ancestor; IEA electronic annotation; ISS sequence or structural similarity

Catalysis of the reaction: a glycerophosphodiester + H2O = an alcohol + sn-glycerol 3-phosphate.

Genes annotated directly (3):
- ENPP6 (ectonucleotide pyrophosphatase/phosphodiesterase 6): enables, IBA
- GDE1 (glycerophosphodiester phosphodiesterase 1): enables, ISS; IBA
- GDPD2 (glycerophosphodiester phosphodiesterase domain containing 2): enables, IBA; IEA

Genes annotated directly: enables, IEA (6):
GDPD3 GDPD4 GDPD5 GPCPD1 LOC524642 LOC786996

Identifier: GO:0008889
Parent terms: is a phosphoric diester hydrolase activity
